# Autoimmune lymphoproliferative syndrome with recurrent viral infections ORPHA:275517

Organism: Homo sapiens
Source: Enrichr library Orphanet Augmented 2021
Set type: genes associated with a disease
Resource: http://www.orphadata.org/

Genes (101):
- ADGRE5 (adhesion G protein-coupled receptor E5)
- ANXA2R (annexin A2 receptor)
- APOBEC3G (apolipoprotein B mRNA editing enzyme catalytic subunit 3G)
- ARHGAP30 (Rho GTPase activating protein 30)
- B2M (beta-2-microglobulin)
- BIN2 (bridging integrator 2)
- BIRC3 (baculoviral IAP repeat containing 3)
- BTN3A2 (butyrophilin subfamily 3 member A2)
- C16orf54 (chromosome 16 open reading frame 54)
- CASP10 (caspase 10)
- CASP4 (caspase 4)
- CASP8 (caspase 8)
- CCL5 (C-C motif chemokine ligand 5)
- CCR4 (C-C motif chemokine receptor 4)
- CD28 (CD28 molecule)
- CD3G (CD3 gamma subunit of T-cell receptor complex)
- CD96 (CD96 molecule)
- CST7 (cystatin F)
- CTSS (cathepsin S)
- CTSW (cathepsin W)
- CYTH4 (cytohesin 4)
- CYTIP (cytohesin 1 interacting protein)
- DAPP1 (dual adaptor of phosphotyrosine and 3-phosphoinositides 1)
- DDX60L (DExD/H-box 60 like)
- DENND2D (DENN domain containing 2D)
- DPEP2 (dipeptidase 2)
- DTX3L (deltex E3 ubiquitin ligase 3L)
- ELF1 (E74 like ETS transcription factor 1)
- ERAP2 (endoplasmic reticulum aminopeptidase 2)
- EVI2B (ecotropic viral integration site 2B)
- FCMR (Fc mu receptor)
- FLT3LG (fms related receptor tyrosine kinase 3 ligand)
- GBP5 (guanylate binding protein 5)
- GIMAP2 (GTPase, IMAP family member 2)
- GPR132 (G protein-coupled receptor 132)
- GPR174 (G protein-coupled receptor 174)
- GPR18 (G protein-coupled receptor 18)
- GPR65 (G protein-coupled receptor 65)
- GVINP1 (GTPase, very large interferon inducible pseudogene 1)
- HSH2D (hematopoietic SH2 domain containing)
- IKZF3 (IKAROS family zinc finger 3)
- IL10RB (interleukin 10 receptor subunit beta)
- IL12RB1 (interleukin 12 receptor subunit beta 1)
- IL2RG (interleukin 2 receptor subunit gamma)
- IL7R (interleukin 7 receptor)
- IRAK4 (interleukin 1 receptor associated kinase 4)
- IRF1 (interferon regulatory factor 1)
- ISG20 (interferon stimulated exonuclease gene 20)
- ITGAL (integrin subunit alpha L)
- ITGB7 (integrin subunit beta 7)
- ITK (IL2 inducible T cell kinase)
- KLRK1 (killer cell lectin like receptor K1)
- LAX1 (lymphocyte transmembrane adaptor 1)
- LY9 (lymphocyte antigen 9)
- MEI1 (meiotic double-stranded break formation protein 1)
- MLKL (mixed lineage kinase domain like pseudokinase)
- MR1 (major histocompatibility complex, class I-related)
- NLRC5 (NLR family CARD domain containing 5)
- NMI (N-myc and STAT interactor)
- OASL (2'-5'-oligoadenylate synthetase like)
- P2RY10 (P2Y receptor family member 10)
- PATL2 (PAT1 homolog 2)
- PIGB (phosphatidylinositol glycan anchor biosynthesis class B)
- PLAC8 (placenta associated 8)
- PSD4 (pleckstrin and Sec7 domain containing 4)
- PSMB9 (proteasome 20S subunit beta 9)
- PTPN22 (protein tyrosine phosphatase non-receptor type 22)
- PTPRC (protein tyrosine phosphatase receptor type C)
- PYHIN1 (pyrin and HIN domain family member 1)
- RAB27A (RAB27A, member RAS oncogene family)
- RASSF5 (Ras association domain family member 5)
- RHOH (ras homolog family member H)
- RNF149 (ring finger protein 149)
- S1PR4 (sphingosine-1-phosphate receptor 4)
- SAMD9 (sterile alpha motif domain containing 9)
- SELL (selectin L)
- SLA2 (Src like adaptor 2)
- SLAMF6 (SLAM family member 6)
- SP100 (SP100 nuclear body protein)
- SP110 (SP110 nuclear body protein)
- SP140 (SP140 nuclear body protein)
- SP140L (SP140 like nuclear body protein)
- STK10 (serine/threonine kinase 10)
- STK17B (serine/threonine kinase 17b)
- STK4 (serine/threonine kinase 4)
- TAP1 (transporter 1, ATP binding cassette subfamily B member)
- TLR1 (toll like receptor 1)
- TLR6 (toll like receptor 6)
- TMEM154 (transmembrane protein 154)
- TMEM156 (transmembrane protein 156)
- TNFAIP8 (TNF alpha induced protein 8)
- TRAF3IP3 (TRAF3 interacting protein 3)
- TRAT1 (T cell receptor associated transmembrane adaptor 1)
- TRIM38 (tripartite motif containing 38)
- TXK (TXK tyrosine kinase)
- VAV1 (vav guanine nucleotide exchange factor 1)
- VNN2 (vanin 2)
- ZBP1 (Z-DNA binding protein 1)
- ZC3H12D (zinc finger CCCH-type containing 12D)
- ZC3HAV1 (zinc finger CCCH-type containing, antiviral 1)
- ZNF394 (zinc finger protein 394)
